ZNF773 (zinc finger protein 773)
Homo sapiens, ChEA3 tissue library, retina

Content: genes co-expressed with the factor in samples of this tissue

Co-expressed genes (300):
MTCO1P46, RP11-1217F2.17, POTEB, ADGRG4, SCGB3A2, RAET1M, UTS2B, MTND5P6, MTND6P19, LIMS3, MYOM3, KIR3DL2, C13orf42, CASP10, ABHD12B, OR7A17, ANKRD36BP2, MUC3A, CFAP92, FBXL2, HHLA2, C12orf76, FAM47E, HHLA1, ZSCAN5A,
MTND4LP30, CD300E, PLCXD3, SPATA31D1, ZNF670-ZNF695, HYAL4, SPTLC3, LY9, MTND2P13, RPL39L, RP11-566K19.12, MUC12, NPAP1, GAB3, SCIN, CATSPERG, NPB, CTD-2311M21.2, SDR42E1, TMEM182, TMEM154, ADGRE2, TACR2, AQP7, FCAR,
GABRP, MTRFR, MYLK3, ATXN3, ZNF519, ZNF571, HLA-L, CDC20B, PMM2, L2HGDH, PNLIPRP1, SFTPB, FOXL2NB, CYSLTR1, TMEM212, RP11-93M12.1, SIDT1, CCDC125, TCF23, AC069542.1, APOL4, WTIP, AL023806.1, AKR1B15, GRAMD4P3,
PARP15, CCL3L3, CCDC169, MYORG, GAPT, MUC4, TIGIT, ACSM2A, SLC22A2, MAB21L3, KCNMB1, NADSYN1, ZKSCAN3, FCRL5, GBP4, FBXO15, INO80C, KLRD1, MTND5P33, SHISA9, GADL1, MTND5P32, SLAMF6, WHAMMP3, CCDC30,
TESPA1, ZC3H11D, SLFN12L, DNAH3, OR4A14P, PTPRC, GYG2P1, REL, ZSCAN30, POU2F3, MTND5P13, ANKRD26P1, ORC4, RP11-72K17.2, XAF1, CLN8, CALB1, MLIP, CFAP54, RP11-574M7.1, GSTO2, CCDC122, ALOX12P2, LINC02898, RP11-153M7.3,
OLA1P3, RP11-455G16.1, WDPCP, HRG, CLNK, TMC1, MORC4, VNN3P, ATP5F1AP10, ARMC3, TEX9, CYB5R4, RP11-526A4.1, CSF2RA, SPINK1, RP11-536C10.3, MTATP6P2, C16orf54, SULT1B1, KCNV1, ABCC9, MTND5P18, TPTEP1, SACK1F, ATP9B,
HELB, LILRB4, ZNF383, OPHN1, HNRNPA1P54, CYB5R5, RP11-231P20.2, VTCN1, FSIP2, ALG11, ASTN2, HYPK, FAR2P1, SHC4, KCNJ15, TOGARAM2, SLC9A4, RP11-159F24.2, KLHL33, MS4A6A, STK33, LILRA1, FAM228B, SIGLEC8, CYP3A5,
HTN1, NFX1, CIITA, IQCF3, GYPA, REXO1L1P, SCIMP, CCDC144A, GOLGA2P11, CMSS1, VNN1, CYP46A1, GNRHR2, NAALADL2, C4BPB, EPB41L4A, ANKRD20A19P, MUC17, MTND2P19, SFT2D2, ABCC13, RP11-504P24.3, RP4-771M4.2, SEC14L6, KCNE4,
LRTOMT, LINC00680, CFAP69, OR9G9, MTND5P30, ZNF675, C4orf36, KCNJ6, PATE4, CHST6, TBC1D8B, CHIT1, TNFRSF9, AC008565.1, CIBAR2, CACNB4, CR1, LILRA5, TMPRSS2, AC009299.4, DNAI4, AL138479.3, IYD, PPIAL4G, AIRE,
ADAM32, WHAMMP2, MAS1, INKA2, ADAMTS4, GSTM2, TLR10, ERICH3, ERVW-1, CYP2C9, WFDC11, CAPS2, GRIN2B, ALPK1, TRPV3, REDIC1, FIRRM, COG6, FCGR3B, FBXO24, KYNU, FRK, PRLHR, PCSK5, KLKP1,
PTGR1, TMC2, HPSE2, NECTIN4-AS1, PIK3C2G, FGF13, AC008132.13, MTATP6P3, VWA3B, ANKRD13C-DT, MTATP6P9, RP11-809N15.3, AC008072.1, VSIG1, MTCYBP24, PCDHA4, DYNAP, FGD5P1, FAM197Y3, S100A7A, MUC7, DNAAF4, BLOC1S6, RP11-193H5.8, LCLAT1,
HTN3, LPA, AL360294.1, SPATA6L, TCAF2, RP11-749H20.3, AC079753.4, KPNA5, RP11-307A17.2, AC073065.3, RP11-1217F2.9, IFIT2, CNR2, ZNF480, RP11-44K6.5, MTCO3P31, CTC-281F24.3, SSX2, ZNF429, ASB3, CYP11A1, ACADSB, FTO, ANKLE1, PHEX
